# THROMBOCYTOPENIA 1 (disorder)

Organism: Homo sapiens
Source: Enrichr library DisGeNET
Set type: genes associated with a disease
Resource: https://www.disgenet.org

Genes (18):
THPO ZFPM1 NELFCD WIPF1 WAS PPARA INTS8 MYH9 CIB1 CD34 GATA1 IL2 HMOX1 FCGR3B PAEP FLI1 FCGR3A TIMP1
